# mitochondrial pyruvate transmembrane transport (GO:0006850)

Organism: Homo sapiens
Source: miEAA, GO Annotations indirect mature

microRNAs (2):
- hsa-miR-26b-5p
- hsa-miR-331-3p
